Organism: Schizosaccharomyces pombe
Source: Gene Ontology annotations
Aspect: biological process
Evidence codes: IBA biological aspect of ancestor

Genes annotated directly (3):
- SPOM_SPAC2E12.03C: involved in, IBA
- SPOM_SPAC4C5.03 (multispanning membrane protein, CTNS/PQ domain protein): involved in, IBA
- stm1 (G-protein-coupled receptor Stm1): involved in, IBA

GO term: basic amino acid transmembrane export from vacuole
The directed movement of basic amino acids out of the vacuole, across the vacuolar membrane.
Identifier: GO:0034488
Parent terms: is a amino acid transmembrane export from vacuole; is a vacuolar amino acid transmembrane transport; is a basic amino acid transmembrane transport
